Organism: Homo sapiens
Source: ChEA3 tissue library, breast
Content: genes co-expressed with the factor in samples of this tissue

Co-expressed genes (300):
PRKD2, USP11, TRAV8-3, KRT8P17, AGGF1P8, ZNF548, FAM163A, AMER2, RP11-444B24.2, OR2A14, RP11-79J24.1, MTND2P3, RNASE11, CARMIL3, RP11-1324A7.2, RP11-655B23.1, IGHV3-35, SETD1A, RP11-667K14.8, RP11-281O15.5, PMS2P11, RP11-552E4.3, RP11-368M16.8, FAUP2, RP11-756D7.1,
NXT1P1, LAMTOR3P2, ZMYM6, OR4C9P, SUCLG2P2, AGGF1P7, C12orf56, RP11-262M14.2, RPL5P19, ARL4AP1, ARL8A, RPS27AP14, ATP1B3P1, RP11-271K11.1, HSP90AA5P, LSM3P4, RBMXL1, RBMXP1, OR2A25, FLVCR1, GPR75, SEC14L3, ZNF663P, RP1-15D7.1, RP11-129H15.4,
OR4A49P, PPP6R2P1, RP11-382D8.3, PSMA6P1, RP11-74M13.5, CTD-3214H19.12, PLEKHA3P1, AC105443.2, ACTBP12, AGGF1P4, FNTB, AGGF1P5, AC131097.4, ZNF44, TOX4P1, PSMD11, BTBD6P1, CTD-3222D19.2, PRMT1P1, DEFB108B, RRN3P1, RP11-381O7.3, FAUP1, RINL, RP11-113C12.4,
RP11-126O22.6, CDK5RAP1, CTD-2014N11.1, ZBTB17, TEX13A, S1PR4, ACIN1, RPL7P56, SUPT20HL2, DUS3L, GUK1, PARP9, RP11-213G2.5, ARHGDIG, NFATC3, FBXW4P1, ZNF382, GYPE, TBC1D29P, EBLN2, RP11-182N22.7, SMIM21, RP11-162O14.1, RP11-162O14.2, NXT1,
AC002400.1, SYTL4, ZNF529, VSTM4, RP11-798G7.4, NBPF17P, PSAT1P2, BTBD6, SACK1C, DHX58, RP11-718B12.1, GGNBP1, HLA-T, HSFY1, CXXC1, KDM2B, CALN1, ZNF101, FAM27D1, CFAP299, FAM131A, RBM48, SHFL, NBPF12, PINLYP,
DDX39A, APOL2, LGALS9, OAS1, RP11-543B16.2, ZNF17, RP11-383G6.4, TSSK2, OR2A12, CYTH4, RP11-126O22.8, RFXANK, PARP10, AC096582.9, TRIM60, HELZ2, RP11-34P1.1, POLN, RP11-468E2.4, IFI35, IRF7, SLC5A7, AC093838.4, RIMS1, XRRA1,
CTC-484M2.1, LRCH4, CSNK1D, HLA-F, IFITM1, IL10RA, RPL13AP23, STAT2, TRAV9-2, TPT1P3, RP11-325E5.4, NR2C1, PECR, RP11-548H18.2, RPL7P50, RPL32P9, CYP3A43, AC009414.1, TLE3, OAS3, UBE2L6, SP110, HIGD2B, CTD-2265D6.2, MTND1P10,
USP16, CORO1A, RP11-995C19.2, EP300, HLA-B, TRIM33, RP11-33O4.2, RP11-621K7.1, TRIM69, USP9YP21, RPH3A, GABRG3, NPM1P43, IFI6, RP11-23E10.4, STAT1, BMS1P17, THOC1, IFI44, BRD8, AC016734.2, HERC6, RP11-253E3.1, RP11-435I10.3, PRELID1P1,
XAF1, RGS22, SYCP2L, UBE2FP1, CD53, IFITM3, TRBC2, CTD-2651B20.4, HLA-DRB3, SIGIRR, PM20D1, ANKRD10, FBXL8, RBMXP4, HLA-DRB1, AC129778.2, CYLD, IFT122, GSDMD, GSTK1, LRRIQ1, POMZP3, MAP7D2, CYBC1, RFC5,
GDPD4, OAS2, CD74, COPS7B, RNF31, CHD3, HLA-E, RP11-318K12.1, NR4A2, MID1IP1, HAVCR1, ZNF233, NFKB2, RP11-368M16.9, LGMNP1, HAUS6P1, HLA-DQB1, ABCB9, DTX3L, FAM117B, HLA-DPA1, USP18, PTGES3L, SLAMF6, GFRAL,
CALM1P2, HEXD, TMC4, PARVG, PTPN6, HLA-C, PLAAT4, IFI27, GDI2P1, IGHVII-28-2, PCDHA13, JMY, LRIT3, KCNJ10, DDX50P1, TRAF3IP3, TMEM219, TRANK1, CTA-351J1.1, PSME2, RABEP2, ODAD1, TAP1, SF1, HSPD1P3,
PHF11, AP1G2, MTFR1L, RP11-314A20.1, MX1, RPSAP13, CH17-60O17.11, IGHVII-44-2D, FUT3, IFI16, DPP7, VAX1, APBA2, CLK2, GZMK, PLCB2, TOM1L2, HLA-DRA, PARP6, VN1R20P, ATG2A, KCNJ11, OGFR, CYSLTR2, AVIL

Transcription factor: IRF9 (interferon regulatory factor 9)
